Organism: Macaca mulatta
Source: Gene Ontology annotations
Aspect: biological process
Evidence codes: IBA biological aspect of ancestor; IEA electronic annotation; ISS sequence or structural similarity

Genes annotated directly (7):
- A0A1D5R9Q1: involved in, IBA
- GPR108 (G protein-coupled receptor 108): involved in, IBA
- LRRC14 (leucine rich repeat containing 14): involved in, IBA
- NFKBIL1 (NFKB inhibitor like 1): involved in, IBA; IEA; ISS
- OTUD4 (OTU deubiquitinase 4): involved in, IBA; IEA
- RNF115 (ring finger protein 115): involved in, IBA; IEA
- TYRO3 (TYRO3 protein tyrosine kinase): involved in, IEA; ISS

Genes annotated directly: involved in, IEA (6):
GPS2, IRAK3, YWHAE, CACTIN, ARRB2, LGR4

Further genes annotated to more specific terms (7):
- CD300A (CD300a molecule)
- CD300LF (CD300 molecule like family member f)
- SARM1 (sterile alpha and TIR motif containing 1)
- SMAD6 (SMAD family member 6)
- SMURF1 (SMAD specific E3 ubiquitin protein ligase 1)
- SMURF2 (SMAD specific E3 ubiquitin protein ligase 2)
- TGFB1 (transforming growth factor beta 1)

GO term: negative regulation of toll-like receptor signaling pathway
Any process that stops, prevents, or reduces the frequency, rate, or extent of toll-like receptor signaling pathway.
Identifier: GO:0034122
Synonyms: negative regulation of TLR signaling pathway; negative regulation of toll-like receptor signalling pathway
Parent terms: is a negative regulation of immune system process; is a negative regulation of signal transduction; is a regulation of toll-like receptor signaling pathway
Regulates: negatively regulates toll-like receptor signaling pathway
Child terms with annotated genes: negative regulation of MyD88-dependent toll-like receptor signaling pathway (6); negative regulation of MyD88-independent toll-like receptor signaling pathway (1)
